Organism: Mus musculus
Source: Enrichr library MGI Mammalian Phenotype 2017
Set type: genes associated with a phenotype

Genes (27):
- Arhgap35 (Rho GTPase activating protein 35)
- Bdnf (brain derived neurotrophic factor)
- Cers2 (ceramide synthase 2)
- Cyp26a1 (cytochrome P450, family 26, subfamily a, polypeptide 1)
- Egr2 (early growth response 2)
- Erbb2 (erb-b2 receptor tyrosine kinase 2)
- Erbb3 (erb-b2 receptor tyrosine kinase 3)
- Erbb4 (erb-b2 receptor tyrosine kinase 4)
- Gdf15 (growth differentiation factor 15)
- Gfra1 (glial cell line derived neurotrophic factor family receptor alpha 1)
- Grin1 (glutamate receptor, ionotropic, NMDA1 (zeta 1))
- Tbx1 (T-box 1)
- Lmo4 (LIM domain only 4)
- Neo1 (neogenin)
- Neurog1 (neurogenin 1)
- Npr2 (natriuretic peptide receptor 2)
- Nrg1 (neuregulin 1)
- Nrp1 (neuropilin 1)
- Nrp2 (neuropilin 2)
- Otx2 (orthodenticle homeobox 2)
- Plxna3 (plexin A3)
- Plxna4 (plexin A4)
- Pou4f1 (POU domain, class 4, transcription factor 1)
- Rela (Rela proto-oncogene, NFKB subunit)
- Sema3a (sema domain, immunoglobulin domain (Ig), short basic domain, secreted, (semaphorin) 3A)
- Tcof1 (treacle ribosome biogenesis factor 1)
- Tubb3 (tubulin, beta 3 class III)

Set: MP:0001065 abnormal trigeminal nerve morphology
